Organism: Homo sapiens
Source: miEAA, miRTarBase mature

microRNAs (4):
- hsa-miR-192-5p
- hsa-miR-193b-3p
- hsa-miR-215-5p
- hsa-miR-320a-3p

microRNA set: PSRC1
